microRNA set: NONMMUG015441
Species: Mus musculus
Database: miEAA, NPInter mature

microRNAs (8):
mmu-miR-423-3p, mmu-miR-668-3p, mmu-miR-328-3p, mmu-miR-6395, mmu-miR-193a-3p, mmu-miR-431-5p, mmu-miR-25-3p, mmu-miR-188-5p
